histone H3K9 demethylase activity
Drosophila melanogaster, Gene Ontology annotations

Catalysis of the removal of a methyl group from a modified lysine residue at position 9 of the histone H3 protein.

Identifier: GO:0032454
Synonyms: histone demethylase activity (H3-K9 specific); histone H3-K49 demethylase activity; histone H3-methyl-lysine-9 demethylase activity
Parent terms: is a histone H3 demethylase activity
Child terms with annotated genes: histone H3K9me/H3K9me2 demethylase activity (1); histone H3K9me2/H3K9me3 demethylase activity (2)
Aspect: molecular function
Evidence codes: IBA biological aspect of ancestor; IEA electronic annotation

Genes annotated directly (3):
- Kdm4B (Lysine demethylase 4B): enables, IBA; IEA
- Kdm4A (Lysine demethylase 4A): enables, IBA; IEA
- Kdm3 (Lysine demethylase 3): enables, IEA; IBA
